Organism: Homo sapiens
Source: ChEA3 tissue library, upper GI
Content: genes co-expressed with the factor in samples of this tissue

Co-expressed genes (300):
MYOG, PCNX2, SLC2A4, OSBPL6, SLC60A2P1, RP11-93O17.2, ME2, RIC8B, SLC3A1, AC006509.7, PPARA, SHOX, PLEKHA3, MIXL1, SYT14, ARHGEF26, FADS3, TPH1, SLC30A7, PCDHGA10, WIPF3, NR6A1, NTNG1, ZNF26, PLD5,
TTC39C, ADAM17, PPM1N, GCNT4, BICC1, ZNF268, SPATA4, TRIM41, CDIN1, PCDHB1, SCYL3, RP11-179A10.2, LCMT2, SLC13A5, GRIN2A, SIX3, MIA2, SPATA17, PTEN, SDC3, OR9Q1, RIT1, SCIN, GBP1P1, GTF2IP13,
SRGAP1, ARID3A, RP11-617J18.1, DCD, CTD-2299E8.1, RP11-484L7.1, GPM6A, PLCE1, TMEM106B, RP5-994D16.11, APOOL, FGF8, PRRG3, PRCP, MSR1, TRABD2A, ZNF70, RP11-628J14.1, TTC19, GABBR2, RP11-354K4.1, SLX4IP, GIGYF1, WDR43, AVL9,
EYA1, USP8, HS3ST1, RP11-229P13.2, SINHCAFP3, RP11-290O12.1, GJD2, ZNF397, ZNF280B, SULT1A1, RP5-928E24.4, RDH11, USF1, NABP1, CCNI2, UBE2W, CPEB1, ANKRD1, KAT7, AC000367.1, NMD3, HMGN1P14, ZNF426, CADPS, ATAD3C,
TULP4, SENP5, MAFF, RP11-694O4.1, PARD6B, TNRC6B, HEPACAM, CACNA1A, CARD8, ZNHIT1, SEZ6, RP11-154D6.2, COX7B, RPSAP48, GSTM3, RP11-38O23.4, FGF12, UGT2B11, BMPR1B, PLA2G4C, RP11-325O24.5, SRSF6, DPP6, MIMS1, ADH6,
BAP1, SLITRK2, MACC1, NPM1P40, RP11-480O10.2, CTD-2062F14.2, FAM107A, MIX23, CAMK2B, CRB1, KLLN, HTATSF1P1, RNASEH2B, FOXP1, RP11-217O12.1, MMAB, GMFB, KLHL34, RNF152, NKX3-1, UBXN6, IREB2, ZNF414, RIC3, LRTM1,
CHMP3, CNNM2, SOCS2, TIMM50, TFDP2, CDH6, AC008810.1, AL135745.1, BTN3A2, NOG, RP13-93L13.2, KANK1, EEF1A1P31, RP11-24B13.2, ZNF7, CNKSR2, PGBD4, RPS14P4, RPGRIP1, GDPGP1, UBE2D4, KCNJ3, PLA2R1, BZW1, TTC39B,
BTBD7P1, B3GAT2, SENP7, L2HGDH, MAST4, RP11-334E6.2, LMOD3, RP11-113I24.1, RPS3AP46, ESRRB, ZNF688, MTHFD2P1, ZNF83, YIPF4, SLITRK4, HS3ST3B1, MAEA, MTO1, ZNF100, PIAS2, RAD54L2, RGS12, RBM22P2, LMO3, PDGFA,
BTBD9, BCDIN3D, DCUN1D3, AC109486.1, CHST12, CHST5, ZNF302, BROX, KIAA1210, NEUROD2, SPG7, TMTC3, PRRT2, BRWD1, CNTLN, RP4-569D19.5, GPR85, DSEL, SRGAP2B, DPPA4, ATP5F1A, ZSWIM1, HNRNPA1P54, PDK1, FBXL18,
NCALD, IRF2BPL, IL5RA, APOBEC3D, UBTFL9, SLC24A2, CD47, MLLT3, PPM1K, USP28, EFR3B, FBXO33, PCDHA5, PAX5, CPB1, SCAND2P, HSPA4, REX1BD, LLNLF-187D8.1, ASB8, RAD52, PSMB9, RAPGEF4, SOX11, CA14,
FAM124A, TTC28, ANK3, RP11-358L22.2, NAALADL2, LYPD4, ERBB3, ZNF557, SHH, GPR35, SENP2, NEGR1, BACH2, TNFRSF13C, AC008914.1, TMEM144, KPNB1, AC004057.1, ITGAX, WNT3, ARID5B, RP3-455H14.1, RGS16, ZNF121, PAN3,
MARCHF6, SCUBE1, SP100, ERCC4, CNOT6L, DBN1, LRRC37A, RP11-331N16.1, MED19, H4C15, GTF2H5, COL8A1, DDX6, AC004386.4, PTGIR, DNAJB5P1, EMX2, ACVR2B, LIPH, PHC3, DNMT3A, RP11-536C10.14, MVP, LYRM1, CTC-340A15.1

Transcription factor: ZBTB20 (zinc finger and BTB domain containing 20)
